# CASZ1

Organism: Homo sapiens
Source: miEAA, miRTarBase mature

microRNAs (39):
- hsa-miR-147a
- hsa-miR-149-3p
- hsa-miR-151a-5p
- hsa-miR-1908-3p
- hsa-miR-19a-3p
- hsa-miR-19b-3p
- hsa-miR-3184-5p
- hsa-miR-3195
- hsa-miR-33a-3p
- hsa-miR-3648
- hsa-miR-423-5p
- hsa-miR-4455
- hsa-miR-4517
- hsa-miR-4540
- hsa-miR-4665-3p
- hsa-miR-4670-3p
- hsa-miR-4706
- hsa-miR-4728-5p
- hsa-miR-4749-5p
- hsa-miR-486-3p
- hsa-miR-5010-3p
- hsa-miR-5090
- hsa-miR-520d-5p
- hsa-miR-524-5p
- hsa-miR-574-5p
- hsa-miR-648
- hsa-miR-6775-5p
- hsa-miR-6777-5p
- hsa-miR-6784-5p
- hsa-miR-6785-5p
- hsa-miR-6818-5p
- hsa-miR-6825-5p
- hsa-miR-6838-3p
- hsa-miR-6867-5p
- hsa-miR-6883-5p
- hsa-miR-6889-5p
- hsa-miR-7975
- hsa-miR-8068
- hsa-miR-885-3p
